Organism: Aspergillus nidulans FGSC A4
Source: Gene Ontology annotations
Aspect: biological process
Evidence codes: IBA biological aspect of ancestor; IEA electronic annotation

Genes annotated directly (1):
- sts1: involved in, IBA; IEA

GO term: proteasome localization
Any process in which the proteasome is transported to, or maintained in, a specific location.
Identifier: GO:0031144
Synonyms: establishment and maintenance of proteasome localization; proteasome localisation
Parent terms: is a protein-containing complex localization
